Disease: Amyloid Neuropathies
Species: Homo sapiens
Database: Rat Genome Database disease ontology annotations
Description: Disorders of the peripheral nervous system associated with the deposition of AMYLOID in nerve tissue. Familial, primary (nonfamilial), and secondary forms have been described. Some familial subtypes demonstrate an autosomal dominant pattern of inheritance. Clinical manifestations include sensory loss, mild weakness, autonomic dysfunction, and CARPAL TUNNEL SYNDROME. (Adams et al., Principles of Neurology, 6th ed, p1349)
Identifier: DOID:9006478
Synonyms: Amyloid Neuropathy; Amyloid Polyneuropathies; Amyloid Polyneuropathy; Secondary Amyloid Neuropathies; Secondary Amyloid Neuropathy
Parent terms: is a peripheral nervous system disease; is a amyloidosis
Child terms with annotated genes: Familial Amyloid Polyneuropathies (9)
Evidence codes: EXP inferred from experiment; IAGP association of genotype and phenotype; IEP expression pattern

Genes annotated directly (4):
- PSEN1 (presenilin 1): EXP from CTD PMID:27567873
- DUSP1 (dual specificity phosphatase 1): IEP PMID:16515552
- TTR (transthyretin): IAGP PMID:15793844
- APP (amyloid beta precursor protein): EXP from CTD PMID:27567873

Further genes annotated to more specific terms (8):
- APOA1 (apolipoprotein A1)
- CLU (clusterin)
- F10 (coagulation factor X)
- F2 (coagulation factor II, thrombin)
- GSN (gelsolin)
- PKP2 (plakophilin 2)
- TACSTD2 (tumor associated calcium signal transducer 2)
- TGFBI (transforming growth factor beta induced)
